# mesendoderm development

Organism: Rattus norvegicus
Source: Gene Ontology annotations
Aspect: biological process
Evidence codes: IEA electronic annotation; ISO sequence orthology; ISS sequence or structural similarity

The process whose specific outcome is the progression of the mesendoderm over time, from its formation to the mature structure. In animal embryos, mesendoderm development gives rise to both mesoderm and endoderm tissues.

Genes annotated directly (3):
- Bmpr1a (bone morphogenetic protein receptor type 1A): acts upstream of or within, ISO
- Nodal (nodal growth differentiation factor): acts upstream of or within, ISO | involved in, IEA; ISO
- Zfp36l1 (zinc finger protein 36, C3H type-like 1): involved in, ISS; ISO

Further genes annotated to more specific terms (1):
- Fgf8 (fibroblast growth factor 8)

Identifier: GO:0048382
Parent terms: is a anatomical structure development; part of endoderm development; part of mesoderm development
Child terms with annotated genes: mesendoderm migration (1)
